PANOBINOSTAT LACTATE
Homo sapiens, Harmonizome dataset DGIdb Drug Targets 2026

Link: https://dgidb.org/results?searchType=drug&searchTerms=PANOBINOSTAT LACTATE
Set type: drug
Association: protein-drug associations by data aggregation and curation
Measurement: association by data aggregation

Genes (11):
- HDAC11 (histone deacetylase 11)
- HDAC7 (histone deacetylase 7)
- HDAC10 (histone deacetylase 10)
- HDAC5 (histone deacetylase 5)
- HDAC4 (histone deacetylase 4)
- HDAC9 (histone deacetylase 9)
- HDAC8 (histone deacetylase 8)
- HDAC2 (histone deacetylase 2)
- HDAC3 (histone deacetylase 3)
- HDAC1 (histone deacetylase 1)
- HDAC6 (histone deacetylase 6)
